# ckii

Organism: Homo sapiens
Source: Harmonizome dataset Phosphosite Textmining Biological Term Annotations
Set type: biological term
Association: protein-biological term associations by occurrence of biological term in abstracts of publications describing phosphosite on protein
Measurement: association by text-mining

Genes (55):
- PGR (progesterone receptor)
- SRF (serum response factor)
- MAX (MYC associated transcriptional regulator X)
- NKX2-5 (NK2 homeobox 5)
- NFKBIB (NFKB inhibitor beta)
- TFPI (tissue factor pathway inhibitor)
- GADD45GIP1 (GADD45G interacting protein 1)
- PSMA3 (proteasome 20S subunit alpha 3)
- SET (SET nuclear proto-oncogene)
- PRPF3 (pre-mRNA processing factor 3)
- CTCF (CCCTC-binding factor)
- LIG1 (DNA ligase 1)
- CALD1 (caldesmon 1)
- TRHR (thyrotropin releasing hormone receptor)
- MAZ (MYC associated zinc finger protein)
- EGR1 (early growth response 1)
- BID (BH3 interacting domain death agonist)
- CDH1 (cadherin 1)
- MEF2C (myocyte enhancer factor 2C)
- STIP1 (stress induced phosphoprotein 1)
- CDK1 (cyclin dependent kinase 1)
- AQP4 (aquaporin 4)
- ARRB2 (arrestin beta 2)
- SP1 (Sp1 transcription factor)
- L1CAM (L1 cell adhesion molecule)
- CD5 (CD5 molecule)
- ATF1 (activating transcription factor 1)
- CTNNB1 (catenin beta 1)
- GJA8 (gap junction protein alpha 8)
- POLR2F (RNA polymerase II, I and III subunit F)
- KLF1 (KLF transcription factor 1)
- MAPT (microtubule associated protein tau)
- GAP43 (growth associated protein 43)
- CDC27 (cell division cycle 27)
- SLC18A2 (solute carrier family 18 member A2)
- VTN (vitronectin)
- F5 (coagulation factor V)
- MYCN (MYCN proto-oncogene, bHLH transcription factor)
- FMR1 (fragile X messenger ribonucleoprotein 1)
- RRAD (RRAD, Ras related glycolysis inhibitor and calcium channel regulator)
- JUN (Jun proto-oncogene, AP-1 transcription factor subunit)
- RELA (RELA proto-oncogene, NF-kB subunit)
- ARNT (aryl hydrocarbon receptor nuclear translocator)
- CRK (CRK proto-oncogene, adaptor protein)
- HNRNPA1 (heterogeneous nuclear ribonucleoprotein A1)
- CSNK2B (casein kinase 2 beta)
- CPT1A (carnitine palmitoyltransferase 1A)
- RNF7 (ring finger protein 7)
- STX1A (syntaxin 1A)
- NFKBIA (NFKB inhibitor alpha)
- SNCA (synuclein alpha)
- CUX1 (cut like homeobox 1)
- VDR (vitamin D receptor)
- MYB (MYB proto-oncogene, transcription factor)
- TOP2A (DNA topoisomerase II alpha)
